# Parkinsonian Disorders

Organism: Homo sapiens
Source: DisGeNET, curated associations
Class: Disease or Syndrome

Associated genes (30):
- MAPT (microtubule associated protein tau): score 0.70; CTD; 2 papers
- TH (tyrosine hydroxylase): score 0.70; CTD; 2 papers
- PINK1 (PTEN induced kinase 1): score 0.70; CTD; 6 papers
- PARK7 (Parkinsonism associated deglycase): score 0.60; CTD; 2 papers
- GDNF (glial cell derived neurotrophic factor): score 0.53; CTD; 2 papers
- DRD2 (dopamine receptor D2): score 0.50; CTD; 3 papers
- GBA1 (glucosylceramidase beta 1): score 0.50; CTD; 1 papers
- GSR (glutathione-disulfide reductase): score 0.50; CTD; 1 papers
- PRKN (parkin RBR E3 ubiquitin protein ligase): score 0.50; CTD; 8 papers
- POLG (DNA polymerase gamma, catalytic subunit): score 0.50; CTD; 1 papers
- SNCA (synuclein alpha): score 0.50; CTD; 9 papers
- ATP13A2 (ATPase cation transporting 13A2): score 0.50; CTD; 1 papers
- ATP1A3 (ATPase Na+/K+ transporting subunit alpha 3): score 0.48; CTD; 1 papers
- PRKRA (protein activator of interferon induced protein kinase EIF2AK2): score 0.48; CTD; 1 papers
- DCTN1 (dynactin subunit 1): score 0.44; CTD; 1 papers
- SLC18A2 (solute carrier family 18 member A2): score 0.43; CTD; 1 papers
- SLC30A10 (solute carrier family 30 member 10): score 0.43; CTD; 1 papers
- LRRK2 (leucine rich repeat kinase 2): score 0.40; CTD; 3 papers
- HTRA2 (HtrA serine peptidase 2): score 0.32; CTD; 1 papers
- PTRHD1 (peptidyl-tRNA hydrolase domain containing 1): score 0.32; GENOMICS_ENGLAND; 1 papers
- DDC (dopa decarboxylase): score 0.31; CTD; 1 papers
- PNOC (prepronociceptin): score 0.31; CTD; 1 papers
- PARP1 (poly(ADP-ribose) polymerase 1): score 0.30; CTD; 1 papers
- ALDH1A1 (aldehyde dehydrogenase 1 family member A1): score 0.30; CTD; 1 papers
- LYST (lysosomal trafficking regulator): score 0.30; GENOMICS_ENGLAND; 3 papers
- NGF (nerve growth factor): score 0.30; CTD; 1 papers
- PDYN (prodynorphin): score 0.30; CTD; 1 papers
- PRKCD (protein kinase C delta): score 0.30; CTD; 1 papers
- PRL (prolactin): score 0.30; CTD; 1 papers
- ALDH1A2 (aldehyde dehydrogenase 1 family member A2): score 0.30; CTD; 1 papers

UMLS: C0242422
